tube closure
Mus musculus, Gene Ontology annotations

Creation of the central hole of a tube in an anatomical structure by sealing the edges of an epithelial fold.

Identifier: GO:0060606
Parent terms: is a tube formation
Child terms with annotated genes: neural tube closure (110); semicircular canal fusion (1); anterior neural tube closure (4)
Aspect: biological process
Evidence codes: IMP mutant phenotype

Genes annotated directly (1):
- Wnt5a (WNT family member 5A): acts upstream of or within, IMP PMID:19100728

Further genes annotated to more specific terms (110):
Abl1, Abl2, Adm, Alx1, Apaf1, Arhgap35, Arid1a, Bbs4, Bcl10, Bmp4, Brd2, Casp3, Cc2d2a, Cdk20, Cecr2, Celsr1, Cited2, Cobl, Cthrc1, Deaf1, Dlc1, Dvl2, Enah, Fgf10, Folr1,
Fuz, Fzd3, Fzd6, Gatad2a, Glmn, Grhl2, Grhl3, Hectd1, Ift122, Ift172, Ift38, Ift57, Kat2a, Kdm2a, Kdm2b, Kdm6a, Kif20b, Lhx2, Lias, Lmo4, Lrp2, Lrp6, Med12, Mks1, Mthfd1,
Mthfd1l, Mthfr, Nckap1, Nog, Opa1, Pax2, Pax3, Pfn1, Phactr4, Plxnb2, Prickle1, Prkaca, Prkacb, Ptch1, Ptk7, Rab23, Rala, Rara, Rarg, Rgma, Rock2, Rps7, Sall1, Sall4, Scrib,
Sdc4, Sec24b, Sema4c, Setd2, Sfrp1, Sfrp2, Shroom3, Ski, Smarca1, Smarca5, Specc1l, Spint1, Spint2, St14, Stil, Sufu, T, Tead2, Tfap2a, Tgfb1, Tgfb2, Tgif1, Tmed2, Traf6, Trim71,
Tsc1, Tsc2, Tulp3, Twist1, Vangl2, Vasp, Wdr83, Zeb2, Zic2, Zic5
